# osteomalacia

Organism: Mus musculus
Source: Rat Genome Database disease ontology annotations
Evidence codes: IEP expression pattern; ISO sequence orthology

A bone remodeling disease that has material basis in a vitamin D deficiency which results in softening located in bone.

Genes annotated directly (4):
- Alpl (alkaline phosphatase, liver/bone/kidney): ISO from ClinVar PMID:25741868
- Fbn1 (fibrillin 1): IEP PMID:11159866
- Gatm (glycine amidinotransferase (L-arginine:glycine amidinotransferase)): ISO from ClinVar PMID:25741868
- Mepe (matrix extracellular phosphoglycoprotein with ASARM motif (bone)): ISO from CTD PMID:11414762

Further genes annotated to more specific terms (1):
- Fam20c (FAM20C, golgi associated secretory pathway kinase)

Identifier: DOID:10573
Synonyms: adult rickets
Parent terms: is a bone remodeling disease; is a rickets
Child terms with annotated genes: Raine Syndrome (1)
